periodontal ligament
Homo sapiens, TISSUES (Jensen lab), knowledge channel; confidence from 1 to 5

The fibrous connective tissue that surrounds the root of a tooth, separating it from and attaching it to the alveolar bone. It extends from the base of the gingival mucosa to the fundus of the bony socket, and its main function is to hold the tooth in its socket.

Identifier: BTO:0001020
Parent terms: part of periodontium
Aspect: BrendaTissueOBO

Genes annotated directly: confidence 4, UniProtKB-RC (4):
- POSTN (periostin)
- GATB (glutamyl-tRNA amidotransferase subunit B)
- NIP7 (nucleolar pre-rRNA processing protein NIP7)
- NUDC (nuclear distribution C, dynein complex regulator)
